# proximal urethral meatus of male

Organism: Mus musculus
Source: Alliance of Genome Resources curated wild-type expression
Aspect: anatomical structure

The proximal urethral meatus of male (prox ur me) (syn: proximal urethral opening of male, urethral duct of male) (TS:21-TS:24) is the proximal opening in the epithelium of male phallic urethra. In males, the proximal urethral meatus of male, is only present up to TS:24. In males from TS:25, the penile urethra has completely canalised and opens at the urethral meatus of penile urethra (syn: urethral opening of male) and the proximal urethral meatus has closed.

Genes expressed here (13):
- Col19a1 (collagen, type XIX, alpha 1): (TS21, RNA in situ)
- Efna1 (ephrin A1): (TS21, RNA in situ)
- Gjb2 (gap junction protein, beta 2): (TS21, RNA in situ)
- Krt15 (keratin 15): (TS21, RNA in situ)
- Krt5 (keratin 5): (TS21, RNA in situ)
- Krt6a (keratin 6A): (TS21, RNA in situ)
- Ndrg2 (N-myc downstream regulated gene 2): (TS23, RNA in situ)
- Pitx2 (paired-like homeodomain transcription factor 2): (TS23, RNA in situ)
- Ptgfr (prostaglandin F receptor): (TS21, RNA in situ)
- Rtn2 (reticulon 2 (Z-band associated protein)): (TS23, RNA in situ)
- Satb1 (special AT-rich sequence binding protein 1): (TS23, RNA in situ)
- Smoc2 (SPARC related modular calcium binding 2): (TS21, RNA in situ)
- Tle4 (transducin-like enhancer of split 4): (TS21, RNA in situ)

Identifier: EMAPA:31505
Parent terms: is a proximal urethral meatus; part of epithelium of phallic urethra of male
